Organism: Homo sapiens
Source: ChEA3 tissue library, muscle
Content: genes co-expressed with the factor in samples of this tissue

Co-expressed genes (300):
HOXA6, PIK3R6, MANEAL, CAPN3, POLDIP2, ALPI, RNF2P1, PAIP2, HOXA9, PRSS51, TSSK1A, ACR, ENHO, RP11-204M4.2, MAGEB17, RP11-213G2.1, GCSHP3, ACOT6, KIAA0040, SASH3, NR2E3, OR8T1P, RP11-166N6.3, TDH, RP11-407P15.1,
KCNE2, FAM187B2P, MSH5-SAPCD1, GPR146, SULT1A4, CYP4F25P, C20orf204, PPP1R2, NCBP2L, FKBP4, MRLN, RP11-505K9.4, RP11-96L14.7, RP11-746M1.8, NPM1P23, RP11-702H23.2, AK1, AC092573.2, MUC22, RP11-1221G12.2, BP-2171C21.2, ABHD16A, MT1X, RP11-322E11.6, CDIPTOSP,
YTHDF3, AC131097.4, MGAM2, C11orf97, RP11-1223D19.2, RP11-50E11.2, RNASE7, HSFY2, NFATC3, RP11-113K21.3, RP11-15B24.3, ULK4P2, XX-FW81066F1.2, GJB4, CEACAM20, AP002884.2, SIGLEC22P, AGAP10P, TMEM247, PSPC1P1, C3orf85, UOX, RNASE2, GS1-600G8.4, SRD5A2,
RP5-937E21.8, AC005255.5, REG3A, RP11-795F19.5, RP11-262H14.11, GIMD1, SMIM2, CTC-479C5.6, SFTA2, LMAN1L, PPP1R2P1, RP11-343C2.7, AC025263.3, MISFA, SPDYE18, GLUD1P6, CPLX3, ANTXRLP1, RNF186, RP11-553K23.2, GPS2, IGHE, RP11-433C9.3, ATXN3L, RP11-343C2.9,
FAM25BP, RP11-73B2.6, SIGLEC6, ANKRD62P1, OR5BT1P, CELF6, WFIKKN2, RP11-131M6.1, CYP4F2, PPP1R2P2, SAA2-SAA4, SPTLC1P1, AC004381.8, RP11-440I14.4, TCL1B, MRPL35P3, TRDC, CTD-2285G11.1, HLA-DRB6, KRTAP5-2, TMEM61, VPS11, ABCB1, PGBD4P3, OR4A40P,
RP11-192N10.2, PARP4P3, CYP4A26P, OR7E101P, LILRA3, RP11-108M9.5, TIRAP, RP11-81A22.5, RP11-382B18.5, TMEM265, RP11-274B21.13, PPP1R2P6, NME2P1, RP11-322N21.2, ZFP92, PRSS2, RP11-474N8.9, MS4A15, RP3-465N24.5, XXBAC-BPG181B23.6, CYP4F29P, PDZK1P1, FAM25A, HAUS5, LINC00674,
SERGEF, RP11-486O13.5, TPTE2P3, ENPP7P3, MALRD1, CYP4F23P, NEURL4, IMPA1P1, PINK1, RP11-848G14.2, AC144568.4, AC093063.2, TEX12, RP11-106M3.2, DEFB131A, XXBAC-BPG32J3.20, OOSP1, RP11-369J21.13, TRGV4, PFN1P3, CSPG4P5, ANTXRL, RP11-586K12.13, CLEC20A, RP4-614O4.11,
HSD3B1, TBC1D14, RP11-403I13.4, RP11-403P17.5, GCSHP5, MAZ, OR5H5P, AGAP13P, MOXD2P, SYNJ2BP-COX16, RPL13, RPSAP41, ESRRAP2, RNY4P13, WHR1B, RP11-402G3.5, PTMAP4, ENPP7P4, HMGN2P27, HCG27, CSPG4P3Y, RP11-529I21.2, AC003958.1, KRT41P, CSPG4P4Y,
AC005779.2, MRPS2, TEX21P, DEFB109B, MRPL46, RP11-294C11.11, OR5BK1P, GLUD2, AC090958.5, CTD-2313N18.7, RP11-104G3.2, RP11-741G21.1, SNX18P26, E2F4, RP11-551L14.8, CALHM6, TRIM26BP, HCG22, TRGV3, CHST4, RP11-508N22.9, THTPA, CTD-2547E10.6, ALPP, CSNK2A3,
FRG2KP, RP11-613H2.1, CYP2G2P, RP11-885B4.2, PKD1L3, AL365273.1, LA16C-306E5.2, OR6E1P, RP11-574K11.31, NOL12, CFAP99, AC090774.2, KCNJ8, GLUD1P3, TRGV2, RP11-294C11.9, RP11-69H7.2, RP11-84A14.6, AGAP12P, ZNF512, IFITM4P, RP11-248C1.3, GFOD3P, RP11-141C7.5, RP11-496H1.1,
C3orf86P, CCDC196, RP11-475I24.9, AC010547.9, GRIFIN, RP11-466P24.5, LY6D, GRAMD4P2, DEFB109D, RP13-644M16.4, KRT17P5, FCGR1A, ASCL5, ACSM4, C1QTNF9, RP11-844P9.2, RP11-23J9.7, COCH, AC243587.1, HMGN2P5, CSH2, SNX18P2, KRT8P20, HOXA7, RP11-236F9.2,
NUP210P3, RP11-346J10.2, NBPF5P, GOLGA8M, ZDHHC4, MIPEPP3, TMEM102, SKOR1, EEF1DP2, RP11-77K12.5, GS1-259H13.13, KRT18P12, RP11-697N18.3, CCDC197, SUV39H1, RP11-58C22.1, FXYD6-FXYD2, UBE2Q2P6, ALX3, RP11-574E24.3, DPPA2P4, UCHL3, NRN1L, RP11-119F19.4, NUPR2

Transcription factor: FOXD3 (forkhead box D3)
